# core-binding factor complex

Organism: Bos taurus
Source: Gene Ontology annotations
Aspect: cellular component
Evidence codes: IBA biological aspect of ancestor

A heterodimeric transcription factor complex that contains an alpha subunit (Runx1, Runx2 or Runx3 in human) that binds DNA and a non-DNA-binding beta subunit (CBFbeta), and binds to a consensus sequence 5'-YGYGGTY-3' found in several enhancers and promoters; the beta subunit enhances the DNA binding of the alpha subunit.

Genes annotated directly (1):
- CBFB (core-binding factor subunit beta): part of, IBA

Identifier: GO:0016513
Synonyms: CBF complex
Parent terms: is a RNA polymerase II transcription regulator complex
